cellular response to nutrient
Homo sapiens, Harmonizome dataset GO Biological Process Annotations 2025

Any process that results in a change in state or activity of a cell (in terms of movement, secretion, enzyme production, gene expression, etc.) as a result of a nutrient stimulus. (Gene Ontology, GO_0031670)

Link: http://amigo.geneontology.org/amigo/term/GO:0031670
Set type: biological process
Association: gene-biological process associations from curated gene annotations
Measurement: association by literature curation

Genes (12):
CDKN2B CSNK1A1 LPL MAT2A MTOR PDK2 PRKCSH PRMT1 RPS6KB1 SAMTOR USF1 XBP1
